GO term: foramen ovale closure
Species: Rattus norvegicus
Database: Gene Ontology annotations
Description: The morphogenetic process in which the foramen ovale closes after birth, to prevent blood flow between the right and left atria. In the fetal heart, the foramen ovale allows blood to enter the left atrium from the right atrium. Closure of the foramen ovale after birth stops this blood flow.
Identifier: GO:0035922
Synonyms: foramen ovale of heart closure
Parent terms: is a anatomical structure morphogenesis; part of cardiac septum morphogenesis
Aspect: biological process
Evidence codes: IEA electronic annotation; ISO sequence orthology

Genes annotated directly (2):
- Gja5 (gap junction protein, alpha 5): acts upstream of or within, ISO
- Tbx20 (T-box transcription factor 20): involved in, IEA; ISO
